negative regulation of apoptotic signaling pathway (GO:2001234)
Mus musculus, miEAA, GO Annotations indirect mature

microRNAs (109):
mmu-miR-466m-5p mmu-miR-690 mmu-miR-5133 mmu-miR-200b-3p mmu-miR-467a-5p mmu-miR-340-5p mmu-miR-203-5p mmu-miR-466m-3p mmu-miR-149-5p mmu-miR-125b-5p mmu-miR-466l-5p mmu-miR-674-5p mmu-miR-29b-3p mmu-miR-362-3p mmu-miR-3085-3p mmu-miR-505-5p mmu-miR-466e-5p mmu-miR-466j mmu-miR-204-5p mmu-miR-5101 mmu-miR-145a-5p mmu-miR-452-5p mmu-miR-466f-3p mmu-miR-297a-5p mmu-miR-124-3p
mmu-miR-15a-5p mmu-miR-3064-5p mmu-miR-1187 mmu-miR-125a-5p mmu-miR-27a-3p mmu-miR-185-5p mmu-miR-466o-3p mmu-miR-466d-5p mmu-miR-3074-5p mmu-miR-3098-3p mmu-miR-188-3p mmu-miR-466f-5p mmu-miR-200a-3p mmu-miR-351-5p mmu-miR-30e-5p mmu-miR-7b-5p mmu-miR-29a-3p mmu-miR-16-5p mmu-miR-706 mmu-miR-669m-5p mmu-miR-495-3p mmu-miR-9-5p mmu-miR-132-3p mmu-miR-3470a mmu-miR-19a-3p
mmu-miR-451a mmu-miR-335-5p mmu-miR-24-3p mmu-let-7d-5p mmu-miR-466f mmu-miR-466i-3p mmu-miR-449a-5p mmu-miR-181a-5p mmu-miR-3473d mmu-miR-7a-5p mmu-miR-1306-5p mmu-miR-301b-3p mmu-miR-741-3p mmu-miR-30a-5p mmu-miR-143-3p mmu-miR-466a-5p mmu-miR-434-3p mmu-miR-758-3p mmu-miR-5114 mmu-miR-532-3p mmu-miR-466k mmu-miR-1904 mmu-miR-381-3p mmu-miR-503-5p mmu-miR-296-3p
mmu-miR-200c-3p mmu-miR-466n-5p mmu-miR-216b-5p mmu-miR-3099-3p mmu-miR-298-5p mmu-miR-3105-3p mmu-miR-329-3p mmu-miR-3057-3p mmu-miR-466h-5p mmu-miR-324-3p mmu-miR-484 mmu-miR-3082-5p mmu-miR-466i-5p mmu-miR-1a-3p mmu-miR-466p-5p mmu-miR-330-5p mmu-miR-3470b mmu-let-7b-5p mmu-miR-34b-5p mmu-miR-195a-5p mmu-miR-497a-5p mmu-miR-206-3p mmu-miR-326-3p mmu-miR-691 mmu-miR-216a-5p
mmu-miR-17-5p mmu-miR-23a-3p mmu-miR-210-3p mmu-miR-429-3p mmu-miR-680 mmu-miR-30d-5p mmu-miR-3475-3p mmu-miR-136-5p mmu-miR-34a-5p
